# learning (GO:0007612)

Organism: Rattus norvegicus
Source: miEAA, GO Annotations indirect mature

microRNAs (15):
rno-let-7d-5p, rno-miR-10b-5p, rno-miR-124-3p, rno-miR-132-3p, rno-miR-134-5p, rno-miR-139-5p, rno-miR-141-3p, rno-miR-144-3p, rno-miR-195-5p, rno-miR-206-3p, rno-miR-21-5p, rno-miR-290, rno-miR-344b-1-3p, rno-miR-376b-5p, rno-miR-92a-3p
